# chemical compound accumulation: increased (riboflavin)

Organism: Candida albicans SC5314
Source: Candida Genome Database phenotype annotations

Genes whose perturbation gives this phenotype (1):
- CYR1 (adenylate cyclase): unspecified, homozygous diploid, classical genetics PMID:21992526

Parent terms: is a chemical compound accumulation: increased
